GO term: tRNA metabolic process
Species: Gallus gallus
Database: Gene Ontology annotations
Description: The chemical reactions and pathways involving tRNA, transfer RNA, a class of relatively small RNA molecules responsible for mediating the insertion of amino acids into the sequence of nascent polypeptide chains during protein synthesis. Transfer RNA is characterized by the presence of many unusual minor bases, the function of which has not been completely established.
Identifier: GO:0006399
Synonyms: tRNA metabolism
Parent terms: is a RNA metabolic process
Child terms with annotated genes: tRNA processing (104); tRNA transcription (4); tRNA decay (7); tRNA aminoacylation (43); aminoacyl-tRNA metabolism involved in translational fidelity (10)
Aspect: biological process
Evidence codes: IBA biological aspect of ancestor; IEA electronic annotation

Genes annotated directly (4):
- DALRD3 (DALR anticodon binding domain containing 3): involved in, IEA
- DTD1 (D-tyrosyl-tRNA deacylase 1): involved in, IBA; IEA
- DTD2 (D-tyrosyl-tRNA deacylase 2 (putative)): involved in, IBA
- RARS2 (arginyl-tRNA synthetase 2, mitochondrial): involved in, IEA

Further genes annotated to more specific terms (152):
A0A8V0XGA7, A0A8V0ZRA9, A0A8V1AAU9, AARS1, AARS2, AARSD1, ADAT1, ADAT2, ALKBH1, ALKBH8, BCDIN3D, C2orf49, CARS, CARS2, CDK5RAP1, CDKAL1, CHST4, CLP1, CTU2, DARS, DARS2, DDX1, DTWD1, DTWD2, DUS1L,
DUS2, DUS3L, DUS4L, EARS2, ELAC2, ELP2, ELP3, ELP4, ELP6, EPRS, EXOSC10, EXOSC2, EXOSC3, EXOSC8, F1P137, FARS2, FARSA, FARSB, FTSJ1, GATB, GATC, GTDC1, GTPBP3, HARS1, HARS2,
IARS, IARS2, IKBKAP, LARS, LARS2, LOC101750690, LOC107049913, LOC112532301, LOC416924, LRRC47, METTL2B, METTL6, MOCS3, MPST, MTFMT, MTO1, NARS, NARS2, NAT10, NSUN2, NSUN3, OSGEPL1, POLR2E, POLR2F, POLR2L,
POLR3A, POP1, POP4, POP5, PRORP, PRORSD1P, PTCD1, PUS1, PUS10, PUS3, PUS7, PUSL1, PYROXD1, QARS, QNG1, QRSL1, QTRT2, RARS, RCJMB04_12m8, RNaseP_nuc, RPP25, RPP25L, RPP30, RPP38, RPUSD1,
RPUSD2, RPUSD4, RTCB, RTRAF, SARS1, SARS2, SEPSECS, SLC35F2, SSB, TARBP1, TARS, TARS2, TARSL2, THADA, THG1L, THUMPD1, THUMPD2, THUMPD3, TRDMT1, TRIT1, TRMT10A, TRMT10B, TRMT10C, TRMT11, TRMT12,
TRMT13, TRMT1L, TRMT44, TRMT5, TRMT6, TRMT61A, TRMT61B, TRMT9B, TRMU, TRNT1, TRPT1, TRUB2, TSEN15, TSEN2, TSEN54, TTC4, TYW1, TYW3, TYW5, URM1, WARS, WDR4, YARS, YARS2, YRDC,
ZBTB8OS, ZCCHC7
